Defective DPAGT1 causes DPAGT1-CDG (CDG-1j) and CMSTA2
Homo sapiens, Harmonizome dataset Reactome Pathways

Set type: pathway
Association: protein-pathway associations from curated pathways
Measurement: association by literature curation

Genes (118):
- GNE (glucosamine (UDP-N-acetyl)-2-epimerase/N-acetylmannosamine kinase)
- MCFD2 (multiple coagulation factor deficiency 2, ER cargo receptor complex subunit)
- ST8SIA1 (ST8 alpha-N-acetyl-neuraminide alpha-2,8-sialyltransferase 1)
- PMM2 (phosphomannomutase 2)
- B4GALT6 (beta-1,4-galactosyltransferase 6)
- GMPPA (GDP-mannose pyrophosphorylase A)
- ST6GALNAC4 (ST6 N-acetylgalactosaminide alpha-2,6-sialyltransferase 4)
- SEC24C (SEC24 homolog C, COPII component)
- ALG9 (ALG9 alpha-1,2-mannosyltransferase)
- PDIA3 (protein disulfide isomerase family A member 3)
- MOGS (mannosyl-oligosaccharide glucosidase)
- ST6GALNAC5 (ST6 N-acetylgalactosaminide alpha-2,6-sialyltransferase 5)
- GANAB (glucosidase II alpha subunit)
- SLC35A1 (solute carrier family 35 member A1)
- B4GALT5 (beta-1,4-galactosyltransferase 5)
- TUSC3 (tumor suppressor candidate 3)
- SAR1B (secretion associated Ras related GTPase 1B)
- MGAT4A (alpha-1,3-mannosyl-glycoprotein 4-beta-N-acetylglucosaminyltransferase A)
- SEC31A (SEC31 homolog A, COPII component)
- UGGT1 (UDP-glucose glycoprotein glucosyltransferase 1)
- ALG6 (ALG6 alpha-1,3-glucosyltransferase)
- MVD (mevalonate diphosphate decarboxylase)
- DPAGT1 (dolichyl-phosphate N-acetylglucosaminephosphotransferase 1)
- CANX (calnexin)
- NPL (N-acetylneuraminate pyruvate lyase)
- ALG8 (ALG8 alpha-1,3-glucosyltransferase)
- ST3GAL5 (ST3 beta-galactoside alpha-2,3-sialyltransferase 5)
- DAD1 (defender against cell death 1)
- ST6GALNAC3 (ST6 N-acetylgalactosaminide alpha-2,6-sialyltransferase 3)
- MAGT1 (magnesium transporter 1)
- CTSA (cathepsin A)
- B4GALT4 (beta-1,4-galactosyltransferase 4)
- UAP1 (UDP-N-acetylglucosamine pyrophosphorylase 1)
- ALG3 (ALG3 alpha-1,3- mannosyltransferase)
- ST6GALNAC1 (ST6 N-acetylgalactosaminide alpha-2,6-sialyltransferase 1)
- ST8SIA4 (ST8 alpha-N-acetyl-neuraminide alpha-2,8-sialyltransferase 4)
- EDEM1 (ER degradation enhancing alpha-mannosidase like protein 1)
- ST3GAL6 (ST3 beta-galactoside alpha-2,3-sialyltransferase 6)
- EDEM3 (ER degradation enhancing alpha-mannosidase like protein 3)
- DOLK (dolichol kinase)
- ST8SIA3 (ST8 alpha-N-acetyl-neuraminide alpha-2,8-sialyltransferase 3)
- GMPPB (GDP-mannose pyrophosphorylase B)
- CMAS (cytidine monophosphate N-acetylneuraminic acid synthetase)
- MGAT2 (alpha-1,6-mannosyl-glycoprotein 2-beta-N-acetylglucosaminyltransferase)
- PGM3 (phosphoglucomutase 3)
- ALG2 (ALG2 alpha-1,3/1,6-mannosyltransferase)
- ALG10B (ALG10 alpha-1,2-glucosyltransferase B)
- PMM1 (phosphomannomutase 1)
- DHDDS (dehydrodolichyl diphosphate synthase subunit)
- ALG13 (ALG13 UDP-N-acetylglucosaminyltransferase subunit)
- MPDU1 (mannose-P-dolichol utilization defect 1)
- B4GALT1 (beta-1,4-galactosyltransferase 1)
- EDEM2 (ER degradation enhancing alpha-mannosidase like protein 2)
- DPM2 (dolichyl-phosphate mannosyltransferase subunit 2, regulatory)
- ST3GAL1 (ST3 beta-galactoside alpha-2,3-sialyltransferase 1)
- MLEC (malectin)
- MAN1B1 (mannosidase alpha class 1B member 1)
- FUT8 (fucosyltransferase 8)
- SLC17A5 (solute carrier family 17 member 5)
- B4GALT2 (beta-1,4-galactosyltransferase 2)
- RPN1 (ribophorin I)
- DPM3 (dolichyl-phosphate mannosyltransferase subunit 3, regulatory)
- ST3GAL2 (ST3 beta-galactoside alpha-2,3-sialyltransferase 2)
- DPM1 (dolichyl-phosphate mannosyltransferase subunit 1, catalytic)
- ALG12 (ALG12 alpha-1,6-mannosyltransferase)
- SRD5A3 (steroid 5 alpha-reductase 3)
- NEU2 (neuraminidase 2)
- SEC13 (SEC13 homolog, nuclear pore and COPII component)
- ALG10 (ALG10 alpha-1,2-glucosyltransferase)
- NANP (N-acetylneuraminic acid phosphatase)
- ST6GALNAC2 (ST6 N-acetylgalactosaminide alpha-2,6-sialyltransferase 2)
- DOLPP1 (dolichyldiphosphatase 1)
- MAN2A1 (mannosidase alpha class 2A member 1)
- MAN1A2 (mannosidase alpha class 1A member 2)
- MGAT3 (beta-1,4-mannosyl-glycoprotein 4-beta-N-acetylglucosaminyltransferase)
- STT3A (STT3 oligosaccharyltransferase complex catalytic subunit A)
- ALG1 (ALG1 chitobiosyldiphosphodolichol beta-mannosyltransferase)
- GNPNAT1 (glucosamine-phosphate N-acetyltransferase 1)
- MAN1A1 (mannosidase alpha class 1A member 1)
- SEC23A (SEC23 homolog A, COPII component)
- SEC24A (SEC24 homolog A, COPII component)
- ALG5 (ALG5 dolichyl-phosphate beta-glucosyltransferase)
- ALG11 (ALG11 alpha-1,2-mannosyltransferase)
- MGAT4C (MGAT4 family member C)
- GFPT2 (glutamine--fructose-6-phosphate transaminase 2)
- ST6GAL2 (ST6 beta-galactoside alpha-2,6-sialyltransferase 2)
- NEU1 (neuraminidase 1)
- B4GALT3 (beta-1,4-galactosyltransferase 3)
- DDOST (dolichyl-diphosphooligosaccharide--protein glycosyltransferase non-catalytic subunit)
- MGAT4B (alpha-1,3-mannosyl-glycoprotein 4-beta-N-acetylglucosaminyltransferase B)
- UGGT2 (UDP-glucose glycoprotein glucosyltransferase 2)
- ST6GAL1 (ST6 beta-galactoside alpha-2,6-sialyltransferase 1)
- MAN1C1 (mannosidase alpha class 1C member 1)
- NEU3 (neuraminidase 3)
- ST8SIA2 (ST8 alpha-N-acetyl-neuraminide alpha-2,8-sialyltransferase 2)
- PRKCSH (PRKCSH beta subunit of glucosidase II)
- ST8SIA5 (ST8 alpha-N-acetyl-neuraminide alpha-2,8-sialyltransferase 5)
- ST3GAL3 (ST3 beta-galactoside alpha-2,3-sialyltransferase 3)
- GFPT1 (glutamine--fructose-6-phosphate transaminase 1)
- RPN2 (ribophorin II)
- MGAT5 (alpha-1,6-mannosylglycoprotein 6-beta-N-acetylglucosaminyltransferase)
- MANEA (mannosidase endo-alpha)
- GLB1 (galactosidase beta 1)
- SEC24B (SEC24 homolog B, COPII component)
- ST6GALNAC6 (ST6 N-acetylgalactosaminide alpha-2,6-sialyltransferase 6)
- ST8SIA6 (ST8 alpha-N-acetyl-neuraminide alpha-2,8-sialyltransferase 6)
- ST3GAL4 (ST3 beta-galactoside alpha-2,3-sialyltransferase 4)
- ALG14 (ALG14 UDP-N-acetylglucosaminyltransferase subunit)
- SEC24D (SEC24 homolog D, COPII component)
- CALR (calreticulin)
- PREB (prolactin regulatory element binding)
- NANS (N-acetylneuraminate synthase)
- MAN2A2 (mannosidase alpha class 2A member 2)
- LMAN1 (lectin, mannose binding 1)
- NEU4 (neuraminidase 4)
- MPI (mannose phosphate isomerase)
- RFT1 (RFT1 glycolipid translocator homolog)
- MGAT1 (alpha-1,3-mannosyl-glycoprotein 2-beta-N-acetylglucosaminyltransferase)
